Organism: Homo sapiens
Source: GenCC gene-disease validity submissions

Genes (1):
- CYP11B1 (cytochrome P450 family 11 subfamily B member 1): strong (autosomal dominant, Labcorp Genetics (formerly Invitae)) PMID:1731223 PMID:20634641

Disease: glucocorticoid-remediable aldosteronism
Identifier: MONDO:0007080
